RO0480500-002
Homo sapiens, Probes & Drugs

Targets (31):
- AURKA (aurora kinase A): inhibitor; biochemical pActivity 6.16
- CDC42BPA (CDC42 binding protein kinase alpha): inhibitor; biochemical pActivity 6.38
- CDC42BPB (CDC42 binding protein kinase beta): inhibitor; biochemical pActivity 7.29
- CDC42BPG (CDC42 binding protein kinase gamma): inhibitor; biochemical pActivity 6.2
- CDK6 (cyclin dependent kinase 6): inhibitor; biochemical pActivity 5.68
- CDKL5 (cyclin dependent kinase like 5): inhibitor; biochemical pActivity 6.62
- CHEK1 (checkpoint kinase 1): inhibitor; biochemical pActivity 7.58
- CSNK1G1 (casein kinase 1 gamma 1): inhibitor; biochemical pActivity 5.65
- FN3KRP (fructosamine 3 kinase related protein): inhibitor; biochemical pActivity 6.12
- GRK2 (G protein-coupled receptor kinase 2): inhibitor; biochemical pActivity 6.93
- MTHFD1 (methylenetetrahydrofolate dehydrogenase, cyclohydrolase and formyltetrahydrofolate synthetase 1): inhibitor; biochemical pActivity 5.99
- NUAK1 (NUAK family kinase 1): inhibitor; biochemical pActivity 7.78
- NUAK2 (NUAK family kinase 2): inhibitor; biochemical pActivity 6.82
- PDXK (pyridoxal kinase): inhibitor; biochemical pActivity 5.85
- PKN1 (protein kinase N1): inhibitor; biochemical pActivity 6.93
- PKN2 (protein kinase N2): inhibitor; biochemical pActivity 6.62
- PRKAA1 (protein kinase AMP-activated catalytic subunit alpha 1): inhibitor; biochemical pActivity 6.31
- PRKACA (protein kinase cAMP-activated catalytic subunit alpha): inhibitor; biochemical pActivity 7.89
- PRKACB (protein kinase cAMP-activated catalytic subunit beta): inhibitor; biochemical pActivity 7.68
- PRKAG1 (protein kinase AMP-activated non-catalytic subunit gamma 1): inhibitor; biochemical pActivity 5.82
- PRKAG2 (protein kinase AMP-activated non-catalytic subunit gamma 2): inhibitor; biochemical pActivity 7.13
- PRKCA (protein kinase C alpha): inhibitor; biochemical pActivity 6.64
- PRKCB (protein kinase C beta): inhibitor; biochemical pActivity 6.3
- PRKCD (protein kinase C delta): inhibitor; biochemical pActivity 7.59
- PRKCQ (protein kinase C theta): inhibitor; biochemical pActivity 6.11
- PRKG1 (protein kinase cGMP-dependent 1): inhibitor; biochemical pActivity 8.35
- PRKX (protein kinase cAMP-dependent X-linked catalytic subunit): inhibitor; biochemical pActivity 7.4
- ROCK1 (Rho associated coiled-coil containing protein kinase 1): inhibitor; biochemical pActivity 7.72
- ROCK2 (Rho associated coiled-coil containing protein kinase 2): inhibitor; biochemical pActivity 7.72
- RPS6KA5 (ribosomal protein S6 kinase A5): inhibitor; biochemical pActivity 7.12
- RPS6KB1 (ribosomal protein S6 kinase B1): inhibitor; biochemical pActivity 7.41
